Compound: terazosin
Species: Homo sapiens
Database: DrugCentral

Targets (10):
- ADRA1A (adrenoceptor alpha 1A): antagonist; mechanism of action; pKi 8.95; gpcr
- ADRA1B (adrenoceptor alpha 1B): antagonist; mechanism of action; pKi 9.08; gpcr
- ADRA1D (adrenoceptor alpha 1D): antagonist; mechanism of action; pKi 9.2; gpcr
- ADRA2A (adrenoceptor alpha 2A): pKi 6.26; gpcr
- ADRA2B (adrenoceptor alpha 2B): pKi 6.93; gpcr
- ADRA2C (adrenoceptor alpha 2C): pKi 6.88; gpcr
- HTR2A (5-hydroxytryptamine receptor 2A): pKi 5.45; gpcr
- KCNH2 (potassium voltage-gated channel subfamily H member 2): pIC50 4.75; ion channel
- NQO2 (N-ribosyldihydronicotinamide:quinone dehydrogenase 2): enzyme
- SLC22A1 (solute carrier family 22 member 1): pIC50 4.63; transporter
